# TGF_beta_Receptor

Organism: Rattus norvegicus
Source: NetPath, Enrichment Map gene sets
Note: members projected from human orthologs

Genes (129):
Map2k6, Prkar2a, Fnta, Xpo1, Anapc1, Pdpk1, Ctnna1, Trim33, Nme1, Cav1, Cd44, Mef2c, Atf2, Fkbp1a, Zeb1, Hnf4a, Ccnb2, Btrc, Cdk6, Pik3r2, Hoxa7, Runx3, Tgfbr2, Brca1, Dab2,
Zfyve16, Nup214, Esr1, Foxo3, Ppp2r2a, Gsk3b, Cited1, Ube2d2, Pdk1, Irf2bp1, Arrb2, Akt1, Runx1, Smad6, Tgfb2, Ube2d3, Jund, Atf3, Map4k1, Fzr1, Crk, Smurf1, Ccnd1, Fos, Runx2,
Anapc2, Anapc10, Tgfbr3, Nfya, Cdc16, Skp1, Anapc5, Dynlrb2, Sp1, Hdac1, Stk11, Foxo4, Junb, Ewsr1, Ptk2, Zeb2, Rb1, Bcar1, Mapk3, Ppp1r15a, Rbl2, Pxn, Ctnna2, Snx6, Smad4,
Jun, Cops5, Pik3r1, Vdr, Anapc7, Daxx, Snip1, Map2k3, Nfyc, Tgfb3, Ap2b1, Ube2i, Foxo1, Sik1, Snx1, Cdc25a, Ccne1, Snw1, Ctcf, Tgfb1, Dcp1a, Snx2, Myc, Dynlrb1, Sparc,
Ar, Trap1, Cdkn1a, Sptbn1, Pard6a, Anapc4, Nfyb, Tfdp2, Ube2d1, Tp53, Ing2, Mapk1, Snx4, Ets1, Hspa8, Nup153, Kpnb1, Tp73, Pml, Ncoa1, Wwtr1, Stk11ip, Sdc2, Cul1, Ppm1a,
Zfyve9, Prkar1b, Rbx1, Cdk4
